pentose-phosphate shunt, non-oxidative branch
Candida parapsilosis CDC317, Gene Ontology annotations

The branch of the pentose-phosphate shunt which does not involve oxidation reactions. It comprises a series of sugar phosphate interconversions, starting with ribulose 5-P and producing fructose 6-P and glyceraldehyde 3-P.

Identifier: GO:0009052
Synonyms: pentose phosphate pathway, non-oxidative branch; pentose phosphate shunt, non-oxidative branch; pentose-phosphate pathway, non-oxidative branch
Parent terms: is a generation of precursor metabolites and energy; is a glyceraldehyde-3-phosphate metabolic process; part of pentose-phosphate shunt
Aspect: biological process
Evidence codes: IEA electronic annotation

Genes annotated directly (1):
- RKI1 (ribose-5-phosphate isomerase): acts upstream of or within, IEA
